# potassium:proton antiporter activity

Organism: Danio rerio
Source: Gene Ontology annotations
Aspect: molecular function
Evidence codes: IEA electronic annotation; ISS sequence or structural similarity

Enables the transfer of a solute or solutes from one side of a membrane to the other according to the reaction: K+(in) + H+(out) = K+(out) + H+(in).

Genes annotated directly (4):
- slc9d1 (solute carrier family 9 member D1): enables, IEA
- letm1 (leucine zipper and EF-hand containing transmembrane protein 1): enables, ISS
- slc17a6b (solute carrier family 17 member 6b): enables, ISS
- slc17a6a (solute carrier family 17 member 6a): enables, ISS

Identifier: GO:0015386
Synonyms: potassium:hydrogen antiporter activity
Parent terms: is a solute:potassium antiporter activity; is a metal cation:proton antiporter activity
